# Oculocutaneous albinism type 6

Organism: Homo sapiens
Source: Orphanet rare diseases and associated genes

A form of oculocutaneous albinism characterized by light hair at birth that darkens with age, white skin, transparent irides, photophobia, nystagmus, foveal hypoplasia and reduced visual acuity.

Associated genes (1):
- SLC24A5 (solute carrier family 24 member 5): disease-causing germline mutation(s), PMID:23364476

Identifier: ORPHA:370097
Parent terms: is a Oculocutaneous albinism
